Organism: Homo sapiens
Source: Probes & Drugs

Targets (6):
- FTL (ferritin light chain): biochemical pActivity 4.8
- GAA (alpha glucosidase): biochemical pActivity 5.0
- LMNA (lamin A/C): biochemical pActivity 4.9
- MAPT (microtubule associated protein tau): biochemical pActivity 4.85
- RORC (RAR related orphan receptor C): biochemical pActivity 4.58
- SKA: biochemical pActivity 5.41

Compound: WAY-626861
